Organism: Homo sapiens
Source: Enrichr library Azimuth 2023
Set type: marker genes of a cell type
Resource: https://azimuth.hubmapconsortium.org/

Genes (9):
GYPC, STMN1, FABP4, CKS1B, LSM4, PCLAF, HMGN2, UBE2C, PTTG1

Set: Lung V2 (HLCA)-ann Level 5-Alveolar Mφ Proliferating
